# CL fascicle

Organism: Drosophila melanogaster
Source: Alliance of Genome Resources curated wild-type expression

Lateral longitudinal fascicle of the larval ventral nerve cord, found between the dorsolateral (DL) and ventrolateral (VL) fascicles (Landgraf et al., 2003).

Genes expressed here (1):
- Lk6 (Lk6 kinase): (third instar larval stage, in situ reporter)

Identifier: FBbt:00005901
Synonyms: C4 fascicle; centrolateral fascicle; CL tract; Cl tract
Parent terms: is a lateral longitudinal fascicle
